Compound: PD182452
Species: Homo sapiens
Database: Probes & Drugs

Targets (13):
- ALDH1A1 (aldehyde dehydrogenase 1 family member A1): biochemical pActivity 4.55
- AMPC: biochemical pActivity 5.55
- GAA (alpha glucosidase): biochemical pActivity 4.9
- GRIN1 (glutamate ionotropic receptor NMDA type subunit 1): biochemical pActivity 6.55
- GRIN2A (glutamate ionotropic receptor NMDA type subunit 2A): biochemical pActivity 6.55
- GRIN2B (glutamate ionotropic receptor NMDA type subunit 2B): biochemical pActivity 6.55
- GRIN2C (glutamate ionotropic receptor NMDA type subunit 2C): biochemical pActivity 6.55
- GRIN2D (glutamate ionotropic receptor NMDA type subunit 2D): biochemical pActivity 6.55
- GRIN3A (glutamate ionotropic receptor NMDA type subunit 3A): biochemical pActivity 6.55
- GRIN3B (glutamate ionotropic receptor NMDA type subunit 3B): biochemical pActivity 6.55
- HSD17B10 (hydroxysteroid 17-beta dehydrogenase 10): biochemical pActivity 4.45
- KDM4E (lysine demethylase 4E): biochemical pActivity 4.6
- LEF: biochemical pActivity 5.3
